MESP2 (mesoderm posterior bHLH transcription factor 2)
Homo sapiens, ChEA3 tissue library, colon

Content: genes co-expressed with the factor in samples of this tissue

Co-expressed genes (300):
ZBTB7C, LETM1P2, OTUD7A, ZNF575, H2BC4, C8orf82, ID3, FECH, TMX1, BRME1, H2BC15, H2AC11, SMIM19, PHGR1, ZNF282, PLPP6, RPSAP70, NMNAT3, RDH5, ATP23, RBBP8NL, B3GNT8, ASB13, LRRC73, H4C3,
PRRG2, MRPL34, MACROD1, NUDT16L2P, H4C15, H4C8, C1orf210, TMEM72, CTD-2301A4.1, H3C8, MIPEP, RYKP1, H2BC7, PLPBP, TMEM171, PRKAR1B, AL022578.1, CPTP, TMEM98, SLC51B, CUX1, RPP25L, NXPE4, ITM2C, SCCPDH,
H2BC13, QARS, RP11-318A15.7, ALDH2, SERBP1P1, KAZALD1, GPR15, ABHD14B, NDUFS3, RP11-80H5.5, C9orf152, SLC25A3, HOXA3, ZP3, DCAF4, RETREG3, ISCA1, PGAP2, SUCLG1, GPR160, EIF4EBP3, NDUFB10, RP11-45H22.1, PPDPF, NAP1L1P2,
H2AC19, GRHL2, RTRAF, MRPL43, OVOL2, RP11-77K12.1, DTD2, NBR2, CBLC, CEACAM7, SEPHS1P1, REEP4, GNAT3, MT1E, CCL15-CCL14, SNORC, PCCA, CCDC92B, BAD, HOXB7, AC009963.6, PRR15L, NVL, RP11-357G3.1, RNF5,
TMEM120A, C2orf76, ZCCHC10, C19orf73, PTPRO, POU4F2, PIK3R2, UNC93B6, RWDD4P1, USP30, NDUFB1, CAPN13, FH, ZDHHC12, REXO4, AC009014.3, NGEF, HMGN1P38, SPECC1L, RP11-10G12.2, PCMTD1P3, HIBADH, CD36, CPT2, HNRNPA1P12,
CTD-2105E13.6, H2BC6, ATP5MK, DCAF6, RNF14, RAB40B, RP11-371E8.4, ZFPL1, TUSC1, ATP5MF, METTL14, HSD3B7, OR7E14P, UQCRH, RP11-20I23.3, NPY5R, CAAP1, LYSET, GLOD5, LGALS3, NRL, BAMBI, F8A3, NDUFAF6, NDUFA3,
ATOH1, GPHN, RSBN1L, RP11-255H23.2, TTC38, SLC39A11, COX6C, CH507-9B2.1, PDSS2, SQOR, P2RX6P, DHX16, MKRN2OS, AVPI1, SELENBP1, IGFL2, JMJD7, NDUFV1, RP11-356C4.6, MINPP1, ZBTB17, RPL38P4, GPER1, RP11-807H22.5, PRSS3,
FAM194C, SYNJ2BP-COX16, TMEM183A, FTH1P11, ANO7L1, DAO, AP3S2, POLE2, GSS, SGF29, OGDH, C14orf119, XXYLT1, COMMD7, WBP1, SF3A3P2, TMEM143, ZNF232, H2BC12L, DMRT2, NDUFB11, TMC4, HS1BP3, FPGT, GATB,
NRF1, METAP1, CHCHD1, DDX49, AC104532.2, NDUFS7, OXR1, BFSP2, ATAT1, CCDC134, POMK, H2BC27P, GPR35, NPRL2, COA3, GCHFR, DOK7, HP1BP3, NPHP3-ACAD11, FLYWCH2, SPTLC1, RABGGTA, GGCT, NDUFA7, RP11-244H3.4,
H3C6, PIN4, TBC1D10A, HPGD, BCAT2, C14orf93, CHMP6, H2AC12, TP53I13, CASP6, U51561.1, MT1G, TSTD1, AC007326.9, RP11-659P15.2, SURF6, SMIM15, PTRHD1, NOTUM, ZNRF2, ARHGAP36, SLC35A4, SPIB, DDT, NDC1,
B3GAT3, ATP5PF, DHRS11, RPS28, HNRNPA3P5, NDUFA10, HSBP1L1, HES1, NDUFC2-KCTD14, H4C5, MTG1, NDUFB6, RP4-613B23.5, HDAC11, BOLA3, OTOP2, MRPL15, GPR39, MARCHF3, FAM201B, SHD, SLC61A1, ABHD11, EGFR, ZNF606,
AIFM2, PCTP, EIF3K, BBS1, HDAC2, TMSB4XP4, OXNAD1, RP5-874C20.8, KRT85, COG1, GMCL1, METTL2A, MRPL2, C6orf136, PROM1, ERCC8, YIPF2, GTF3C5, YAE1, C19orf67, TMUB1, NEU4, MT1X, BORCS8-MEF2B, AUP1
